NSC77833
Homo sapiens, DSigDB

Evidence: PubChem bioassay activity

Targets (2):
- APOBEC3F (apolipoprotein B mRNA editing enzyme catalytic subunit 3F): Potency 10.3225 uM; Potency 18.3564 uM
- APOBEC3G (apolipoprotein B mRNA editing enzyme catalytic subunit 3G): Potency 8.9125 uM; Potency 10.3225 uM; Potency 14.581 uM
